negative regulation of cytoplasmic translational elongation (GO:1900248)
Mus musculus, miEAA, GO Annotations indirect mature

microRNAs (21):
mmu-miR-3473a, mmu-miR-324-3p, mmu-miR-9-5p, mmu-miR-136-5p, mmu-miR-694, mmu-miR-190a-5p, mmu-miR-223-3p, mmu-miR-15a-5p, mmu-miR-495-3p, mmu-miR-26a-5p, mmu-miR-185-5p, mmu-miR-758-3p, mmu-miR-17-5p, mmu-miR-340-5p, mmu-miR-1964-5p, mmu-miR-129-5p, mmu-miR-541-5p, mmu-miR-1192, mmu-let-7b-5p, mmu-miR-882, mmu-miR-5114
